Organism: Xenopus tropicalis
Source: Alliance of Genome Resources disease annotations
Evidence codes: IEA electronic annotation

Associated genes (1):
- gdf6 (growth differentiation factor 6): implicated via orthology, IEA based on GDF6 (Hsa)

Disease: multiple synostoses syndrome 4
A multiple synostoses syndrome that is characterized by fusion of carpal and tarsal bones, as well as conductive hearing loss and that has material basis in heterozygous mutation in the GDF6 gene on chromosome 8q22.
Identifier: DOID:0081320
Synonyms: SYNS4
Parent terms: is a multiple synostoses syndrome
